Organism: Caenorhabditis elegans
Source: Gene Ontology annotations
Aspect: biological process
Evidence codes: IBA biological aspect of ancestor; IMP mutant phenotype; ISS sequence or structural similarity

Genes annotated directly (2):
- mig-14 (Protein wntless homolog): involved in, IMP (has input egl-20) PMID:29673481; IBA
- mom-1 (Protein-serine O-palmitoleoyltransferase porcupine): involved in, IBA; ISS PMID:9288750

GO term: Wnt protein secretion
The controlled release of a Wnt protein from a cell.
Identifier: GO:0061355
Parent terms: is a protein secretion; is a signal release
